Charcot-Marie-Tooth Disease
Homo sapiens, Enrichr library DisGeNET

Set type: genes associated with a disease
Resource: https://www.disgenet.org

Genes (297):
ATL1, RNMT, WASHC5, POLG, ITPR1, NT3, RAB7B, GAN, SRY, SPG21, DCTN1, TRIM2, SOS1, SPG11, MUL1, TMEM43, DNMT1, FUS, SOX4, LITAF, NRG2, NAGLU, DNM2, CMTX2, EMD,
FKTN, PRNP, MYBPC3, MAG, IL17B, CTDP1, DSP, SGCD, CSRP3, SLC2A4RG, DCTN2, NEXN, DGAT2, DHTKD1, CLTCL1, AR, CMTX3, GBA1, REEP1, ZFYVE27, FXN, YARS1, MPZ, SLC52A1, PRPH,
TAFAZZIN, SEPTIN9, ATL3, GJB3, RAB7A, SLC52A2, SPAST, PDHA1, MYO15A, JUP, IGHMBP2, MTG1, GJC2, ARHGEF10, SH3TC2, MYOZ2, SYT2, TEKT3, EIF3K, HK1, PRDM12, FBXO38, ACKR1, RIT1, SACS,
PRX, GDAP1, HRAS, SURF1, NEFH, INF2, HSPB8, TNNI3, GAA, ACTN2, WNK1, HSPB2, TSG101, SOD1, VCP, FGF14, SMN1, L1CAM, PRKCG, APOA2, BRAF, GSTT2, HINT1, MPV17, GJB1,
SLC5A7, KIF1A, GSTK1, MAP2K2, NDRG1, SLCO6A1, SPTLC1, CRYAB, RBM20, CBLL2, PLP1, TWNK, FIG4, GLC3B, EMP3, KARS1, TTBK2, COQ8A, PHYH, NEBL, DCAF8, BUD31, TTPA, MYH14, DNM1,
MBS2, OPA1, DSC2, MRE11, EMP2, JPH1, DCPS, HSPB3, SCN5A, YARS2, CCT5, NEDD4, EGR2, SORT1, GATAD1, SBF1, LAS1L, TRPV4, AARS1, TPM1, PLN, PRKAG2, DRP2, ARHGEF2, LRSAM1,
CANX, ACTC1, DSG2, BSCL2, NGF, MTRFR, CCL2, TNNT2, PLEKHG5, SLC1A3, DTNA, SIGMAR1, VCL, SNRPN, PMP2, MYH6, KRAS, SOX10, ABCC9, JPH2, SPG7, TDP1, PRKN, PKP2, CAV3,
GARS1, FGD4, LMNA, LDB3, SLC25A46, MTM1, LAMA4, ZFYVE26, NTF3, SCN11A, RAF1, MORC2, TNNC1, ERBB2, LOC100653061, SLURP1, MBP, SCN9A, PNPLA6, HDAC6, SMA4, MCM3AP, LRIG3, DHH, COX6A1,
DES, HARS1, MYPN, SMN2, DYNC1H1, TCAP, ERBB3, TYMP, AIFM1, SLC3A2, CDC42, CNTF, DNM1P33, GNB4, GJB2, HOXD10, CHCHD10, RYR2, ATP7A, PRPS1, BICD2, TUBB3, ANKRD1, LMX1A, GUSBP1,
MARS1, DFNA49, LPAR1, MYL2, MFN2, SLC12A6, NTRK1, GLA, NRAS, SMAD3, KIF5A, APP, ALDH3A2, MAP2K1, PRB4, DMD, MFN1, CSF1, PMP22, SIL1, APTX, SBF2, PGM1, SPART, RER1,
TTR, PLEK, STMN1, VAC14, SNURF, NEFL, DNAJB2, SETX, TTN, ELP1, CACNB4, MYL3, MAD2L1BP, SPTBN2, BAG3, HADHA, PGR, RIEG2, HSPB1, MTMR2, SLC52A3, HADHB, FBLN5, MT-ATP6, LAMP2,
SUN2, RETREG1, SCARB2, PTPN11, KIF1B, PDLIM3, KCNC3, SPTLC2, MME, PDK3, TPR, AARS2, MED25, TFG, PEX7, CASQ2, SYVN1, APCDD1, KCNA1, MYO1A, MTTP, MYH7
